Organism: Homo sapiens
Source: Harmonizome dataset HMDB Metabolites of Enzymes
Set type: metabolite
Association: protein-metabolite associations by manual literature curation
Measurement: association by literature curation

Genes (34):
- CPT2 (carnitine palmitoyltransferase 2)
- APOA1 (apolipoprotein A1)
- LIPE (lipase E, hormone sensitive type)
- PNPLA3 (patatin like domain 3, 1-acylglycerol-3-phosphate O-acyltransferase)
- APOE (apolipoprotein E)
- LIPG (lipase G, endothelial type)
- PNPLA4 (patatin like domain 4, phospholipase and triacylglycerol lipase)
- DGAT1 (diacylglycerol O-acyltransferase 1)
- SLC27A1 (solute carrier family 27 member 1)
- MTTP (microsomal triglyceride transfer protein)
- PLB1 (phospholipase B1)
- MOGAT3 (monoacylglycerol O-acyltransferase 3)
- LPL (lipoprotein lipase)
- APOC3 (apolipoprotein C3)
- MOGAT1 (monoacylglycerol O-acyltransferase 1)
- CEL (carboxyl ester lipase)
- MGLL (monoglyceride lipase)
- CETP (cholesteryl ester transfer protein)
- MOGAT2 (monoacylglycerol O-acyltransferase 2)
- APOA4 (apolipoprotein A4)
- APOB (apolipoprotein B)
- APOA5 (apolipoprotein A5)
- CPT1A (carnitine palmitoyltransferase 1A)
- P4HB (prolyl 4-hydroxylase subunit beta)
- LIPC (lipase C, hepatic type)
- CES1 (carboxylesterase 1)
- PNLIPRP1 (pancreatic lipase related protein 1)
- PNLIP (pancreatic lipase)
- CPT1B (carnitine palmitoyltransferase 1B)
- DGAT2 (diacylglycerol O-acyltransferase 2)
- LIPA (lipase A, lysosomal acid type)
- PNLIPRP2 (pancreatic lipase related protein 2 (gene/pseudogene))
- CD36 (CD36 molecule (CD36 blood group))
- LIPF (lipase F, gastric type)

Gene set: TG(18:1(9Z)/18:4(6Z,9Z,12Z,15Z)/18:4(6Z,9Z,12Z,15Z))
Link: http://www.hmdb.ca/metabolites/HMDB50195
